# Regulation of G Protein-Coupled Receptor Signaling Pathway (GO:0008277)

Organism: Homo sapiens
Source: Enrichr library GO Biological Process 2026
Set type: genes annotated to a Gene Ontology biological process
Resource: http://www.geneontology.org/

Genes (82):
LRRK2, YWHAB, USP20, MRAP, RGS4, GUCY2F, PHB1, PDE6G, MGLL, KLK5, NMT1, RGS12, PDE6H, DYNLT1, RGS19, GNG4, RPGRIP1L, ZDHHC7, GRK6, MRAP2, RGS16, APP, KLK6, PPP1R9B, MGRN1,
GIT1, SLC24A4, SYP, SLC39A14, ULK4, RGS9, CCL5, ADRB2, RACK1, PDCL, FRMPD1, RGS17, CRY1, RGS7, GNAT1, CAMKMT, KCTD8, GUCY2D, CAMK2A, GRK5, PLEK, KLK14, ROCK2, USP33, RGS20,
RGS2, RGS8, RGS13, ADCYAP1, ZDHHC3, GRK1, CXCL8, RIC8B, RGS5, NMT2, GIT2, ADRB3, RGS1, ROCK1, C3, RGS3, GRK4, PLCB1, GPR158, GPER1, TULP3, DTNBP1, RGS14, GRK7, RGS6,
KCTD12, RGS21, KCTD16, GNG7, RGS18, RGS11, GNAI1
